Organism: Caenorhabditis elegans
Source: WormBase phenotype annotations

Genes whose perturbation gives this phenotype (8):
- flr-4 (Serine/threonine-protein kinase flr-4): (allele) WBPaper00002315
- unc-75 (RRM domain-containing protein): (allele) WBPaper00006029
- tax-6 (Serine/threonine-protein phosphatase 2B catalytic subunit): (allele) WBPaper00067435
- flr-1 (amiloride-sensitive sodium channel family protein): (allele) WBPaper00002315
- fshr-1 (G-protein coupled receptors family 1 profile domain-containing protein): (allele) WBPaper00065640
- C50H2.9: (allele) WBPaper00065640
- flr-3: (allele) WBPaper00002315
- unc-25 (Glutamate decarboxylase;Glutamate decarboxylase 1): (allele) WBPaper00006029

Phenotype: expulsion infrequent
The final step of the defecation motor program does not occur at each cycle, but is activated occasionally. During this step in C. elegans specialized enteric muscles contract to expel the contents of the gut through the anus.
Identifier: WBPhenotype:0000380
Parent terms: is a expulsion defective
